# carbon dioxide binding

Organism: Homo sapiens
Source: Gene Ontology annotations
Aspect: molecular function
Evidence codes: IPI physical interaction; NAS non-traceable author statement

Binding to carbon dioxide.

Complexes and other annotated entities (10):
- Embryonic hemoglobin Gower-1 complex: enables, NAS PMID:11159543
- Hemoglobin E complex: enables, NAS PMID:11159543
- Hemoglobin HbA complex: enables, IPI PMID:16765986
- Hemoglobin HbA2 complex: enables, NAS PMID:15449937
- Hemoglobin HbF Variant 1 complex: enables, NAS PMID:881729
- Hemoglobin HbF Variant 2 complex: enables, NAS PMID:881729
- Hemoglobin HbH complex: enables, NAS PMID:8114096
- Hemoglobin Portland-1 Variant 1 complex: enables, NAS PMID:7543751
- Hemoglobin Portland-1 Variant 2 complex: enables, NAS PMID:7543751
- Hemoglobin Portland-2 complex: enables, NAS PMID:11159543

Identifier: GO:1902670
Synonyms: CO2 binding
Parent terms: is a small molecule binding
